Organism: Homo sapiens
Source: miEAA, NPInter mature

microRNAs (7):
hsa-miR-132-3p, hsa-miR-140-3p, hsa-miR-212-5p, hsa-miR-216a-3p, hsa-miR-217-5p, hsa-miR-3681-3p, hsa-miR-433-3p

microRNA set: UIMC1
